Organism: Saccharomyces cerevisiae S288C
Source: Alliance of Genome Resources disease annotations
Evidence codes: IEA electronic annotation

Associated genes (2):
- RHO1 (Rho family GTPase RHO1): implicated via orthology, IEA based on Rhoa (Rno)
- PTP3 (tyrosine protein phosphatase PTP3): marker via orthology, IEA based on Ptpru (Rno)

Disease: membranous glomerulonephritis
A type of glomerulonephritis that is characterized by the accumulation of immune deposits (COMPLEMENT MEMBRANE ATTACK COMPLEX) on the outer aspect of the GLOMERULAR BASEMENT MEMBRANE. It progresses from subepithelial dense deposits, to basement membrane reaction and eventual thickening of the basement membrane.
Identifier: DOID:10976
Synonyms: congenital membranous nephropathy due to fetomaternal anti-neutral endopeptidase alloimmunization; Extramembranous Glomerulopathy; Heymann Nephritis; idiopathic membranous glomerulonephritides; Idiopathic Membranous Glomerulonephritis; Idiopathic Membranous Nephropathy
Parent terms: is a glomerulonephritis; is a autoimmune disease
